# Adenosquamous cell lung cancer

Organism: Homo sapiens
Source: Enrichr library DisGeNET
Set type: genes associated with a disease
Resource: https://www.disgenet.org

Genes (9):
AKT1 ALK BRAF EGFR ERBB2 KIF5B KRAS PIK3CA RET
